Organism: Homo sapiens
Source: CellMarker 2.0
Tissue: Pancreas
Condition: normal

Marker genes (2):
- CLDN1 (claudin 1): experiment (PMID 34239116)
- S100A14 (S100 calcium binding protein A14): experiment (PMID 34239116)

Cell type: Ductal epithelial cell, Pancreas
Papers: Single-cell-resolved differentiation of human induced pluripotent stem cells into pancreatic duct-like organoids on a microwell chip. Nature biomedical engineering 2021 (PMID 34239116)
